Organism: Homo sapiens
Source: DSigDB
Evidence: ChEMBL activity

Targets (2):
- EHMT2 (euchromatic histone lysine methyltransferase 2): Potency 12589.3 nM
- KDM4A (lysine demethylase 4A): Potency 28183.8 nM

Compound: guaiazulene
